# membrane coat

Organism: Macaca mulatta
Source: Gene Ontology annotations
Aspect: cellular component
Evidence codes: IEA electronic annotation

Any of several different proteinaceous coats that can associate with membranes. Membrane coats include those formed by clathrin plus an adaptor complex, the COPI and COPII complexes, and possibly others. They are found associated with membranes on many vesicles as well as other membrane features such as pits and perhaps tubules.

Genes annotated directly: part of, IEA (27):
- AP3S1 (adaptor related protein complex 3 subunit sigma 1)
- AP2B1 (adaptor related protein complex 2 subunit beta 1)
- COPG2 (COPI coat complex subunit gamma 2)
- AP1S2 (adaptor related protein complex 1 subunit sigma 2)
- AP4E1 (adaptor related protein complex 4 subunit epsilon 1)
- CHMP2A (charged multivesicular body protein 2A)
- AP2A1 (adaptor related protein complex 2 subunit alpha 1)
- AP3S2 (adaptor related protein complex 3 subunit sigma 2)
- COPB2 (COPI coat complex subunit beta 2)
- AP1G2 (adaptor related protein complex 1 subunit gamma 2)
- CHMP4B (charged multivesicular body protein 4B)
- COPB1 (COPI coat complex subunit beta 1)
- AP1G1 (adaptor related protein complex 1 subunit gamma 1)
- COPG1 (COPI coat complex subunit gamma 1)
- COPA (COPI coat complex subunit alpha)
- AP3B1 (adaptor related protein complex 3 subunit beta 1)
- AP3B2 (adaptor related protein complex 3 subunit beta 2)
- AP4B1 (adaptor related protein complex 4 subunit beta 1)
- A0A5F7ZKL9
- COPZ1 (COPI coat complex subunit zeta 1)
- AP1B1 (adaptor related protein complex 1 subunit beta 1)
- AP2S1 (adaptor related protein complex 2 subunit sigma 1)
- AP3D1 (adaptor related protein complex 3 subunit delta 1)
- AP1S3 (adaptor related protein complex 1 subunit sigma 3)
- AP1S1 (adaptor related protein complex 1 subunit sigma 1)
- CLTC (clathrin heavy chain)
- AP2A2 (adaptor related protein complex 2 subunit alpha 2)

Further genes annotated to more specific terms (60):
AP1M1, SEC23B, AP4M1, COPE, STON2, ENTHD1, TMED3, NECAP1, PICALM, KLHL12, SEC23A, SEC31B, AP5M1, KCNQ5, EPS15, EPN1, EPN3, BAIAP2L2, EPN2, SCYL1, CLTCL1, CLINT1, DIPK2A, VPS11, AP3M1,
NECAP2, SEC31A, SGIP1, VPS39, SEC24D, SAR1B, ARCN1, SEC24B, VPS18, AP1M2, SEC24A, SAR1A, CIDEB, EPS15L1, CLTB, VPS41, GTF2A1L, AP5Z1, CLBA1, AP5S1, AP5B1, COPZ2, FCHO2, AP3M2, FCHO1,
AP4S1, CLTA, SLC18A3, AFTPH, TBC1D5, SEC24C, VPS33A, AP2M1, SYNRG, SEC13

Identifier: GO:0030117
Parent terms: is a membrane protein complex; part of cytoplasm; part of coated membrane
Child terms with annotated genes: clathrin coat (47); AP-type membrane coat adaptor complex (44); vesicle coat (57)
